Gene set: Oral Ulcer
Species: Homo sapiens
Database: Harmonizome dataset HuGE Navigator Gene-Phenotype Associations
Description: A stomatitis characterized by the repeated formation of benign and non-contagious mouth ulcers. (Human Disease Ontology, DOID_9663)
Set type: phenotype
Association: gene-phenotype associations by automated GWAS curation
Measurement: genetic association by text-mining

Genes (19):
- IL21 (interleukin 21)
- MBL2 (mannose binding lectin 2)
- PXK (PX domain containing serine/threonine kinase like)
- TNF (tumor necrosis factor)
- MSH5 (mutS homolog 5)
- BANK1 (B cell scaffold protein with ankyrin repeats 1)
- CTLA4 (cytotoxic T-lymphocyte associated protein 4)
- BLK (BLK proto-oncogene, Src family tyrosine kinase)
- PTPN22 (protein tyrosine phosphatase non-receptor type 22)
- PDCD1 (programmed cell death 1)
- ITGAM (integrin subunit alpha M)
- CFB (complement factor B)
- IRAK1 (interleukin 1 receptor associated kinase 1)
- FCGR2A (Fc gamma receptor IIa)
- TNFSF4 (TNF superfamily member 4)
- PHRF1 (PHD and ring finger domains 1)
- MECP2 (methyl-CpG binding protein 2)
- STAT4 (signal transducer and activator of transcription 4)
- IL10 (interleukin 10)
